# external side of apical plasma membrane

Organism: Gallus gallus
Source: Gene Ontology annotations
Aspect: cellular component
Evidence codes: IBA biological aspect of ancestor; IEA electronic annotation

The leaflet the apical region of the plasma membrane that faces the extracellular side of the cell, including any protein embedded in, attached to, or peripherally associated with it.

Genes annotated directly (1):
- LCT (lactase): is active in, IBA | located in, IEA

Identifier: GO:0098591
Parent terms: is a external side of plasma membrane; part of apical plasma membrane
